# KLF15 (KLF transcription factor 15)

Organism: Homo sapiens
Source: RegNetwork

Targets (4):
- CLCNKA (chloride voltage-gated channel Ka)
- LRP5 (LDL receptor related protein 5)
- RBP3 (retinol binding protein 3)
- RHO (rhodopsin)
